# pre-eclampsia

Organism: Rattus norvegicus
Source: Rat Genome Database disease ontology annotations
Evidence codes: HEP high-throughput expression pattern; IDA direct assay; IEP expression pattern; IMP mutant phenotype; ISO sequence orthology; ISS sequence or structural similarity

A hypertension occurring during pregnancy characterized by large amounts of protein in the urine (proteinuria) and edema, usually by the last trimester of pregnancy.

Genes annotated directly (152):
- Ace: ISO from CTD PMID:17114810 | onset, ISO PMID:20044877
- Acvr2b: ISO PMID:27176145
- Add1: ISO PMID:19731222
- Agt: ISO PMID:20530295; ISO from CTD PMID:8513325; ISO PMID:8513325
- Akr1c3: ISO PMID:19681734 | treatment, IEP PMID:25876805
- Alb: severity, ISO PMID:21923989
- Alkbh5: ISO from CTD PMID:34995009
- Anxa5: ISO from CTD PMID:19837457
- Arhgap45: ISO from CTD PMID:26095815
- Arid1a: disease progression, ISO PMID:32529396
- Atp2b1: ISO PMID:36477942
- Atp2b2: ISO PMID:36477942
- Atp2b3: ISO PMID:36477942
- Atp2b4: ISO PMID:36477942
- C3: treatment, IDA PMID:23685261
- Calb1: ISO PMID:36477942
- Ccl5: IEP PMID:19617880
- Ccn3: ISO PMID:16675545
- Cd274: treatment, IEP PMID:27277012
- Cd40: ISO PMID:19221099
- Cd40lg: ISO PMID:23241952 | treatment, IMP PMID:26310940
- Cd46: susceptibility, ISO PMID:21445332
- Cebpa: ISO from CTD PMID:34398343
- Chi3l1: ISO PMID:18054022
- Clu: ISO PMID:15925890
- Cmklr1 (chemerin chemokine-like receptor 1): ISO from CTD PMID:34398343
- Corin: ISO from CTD
- Cp: ISO from CTD PMID:18679377
- Crebbp: ISO PMID:33625689
- Cst3 (cystatin C): ISO PMID:18197549
- Cubn (cubilin): ISO PMID:32682061
- Cyp11b2: ISO PMID:15569322
- Cyp11b3: ISO PMID:15569322
- Cyp24a1: ISO PMID:22871339; ISO PMID:36477942
- Cyp27b1: ISO PMID:22871339; ISO PMID:36477942
- Cyp2j4: IMP PMID:23155181; ISO PMID:23155181
- Cyp2r1: ISO PMID:22871339; ISO PMID:32682061; ISO PMID:36477942
- Dab2ip: ISO PMID:25604087
- Ddah2: ISO from CTD PMID:22285683
- Dnah8: ISO PMID:36477942
- Ebag9: ISO PMID:17845206
- Ebi3: ameliorates, IEP PMID:31203154
- Edn1: ISO from CTD PMID:25230003
- Edn2: ISO PMID:9015697
- Eed: ISO from ClinVar PMID:25741868
- Eif3d: ISO from CTD PMID:34520790
- Eng: IEP PMID:22763474; ISO PMID:23357179 | severity, ISO PMID:23460287 | treatment, IDA PMID:22308016; ISO PMID:20351341
- Entpd1: ISO PMID:17469012
- Epas1: ISO PMID:11159352
- Ephx1: ISO from CTD PMID:11283205; ISO PMID:11283205
- Erbb2: ISO PMID:9158311
- Esr2: ISO PMID:15894829
- F2: severity, ISO PMID:16246971
- F2r: ISO PMID:12161502
- F3: ISO PMID:19736615
- F5: severity, ISO PMID:16246971
- Fabp4 (fatty acid binding protein 4): ISO PMID:19573524
- Fas (Fas cell surface death receptor): susceptibility, ISO PMID:15695771; ISO PMID:30066360
- Faslg: susceptibility, ISO PMID:30066360
- Flt1: ISO PMID:15472115; ISO from CTD PMID:18679377; ISO PMID:22262697
- Gamt: ISO PMID:31991880
- Gata2: onset, ISO PMID:30659233
- Gatm: ISO PMID:31991880
- Gc: ISO PMID:32682061
- Gnas: ISO from ClinVar PMID:11600516
- Gpx1: ISO PMID:18852388; ISO PMID:20303587; ISO PMID:28705740
- Gpx3: ISO PMID:18852388; ISO PMID:20303587; ISO PMID:28705740
- Gpx4: ISO PMID:18852388; ISO PMID:20303587
- Gsn: disease progression, ISO PMID:24239294
- Gstp1: susceptibility, ISO PMID:11826024
- H19: ISO PMID:29522949 | ameliorates, IEP PMID:31203154
- Hif1a: ISO PMID:22840297
- Hmox1: ISO from CTD PMID:22197494
- Hnf1a (HNF1 homeobox A): susceptibility, ISO PMID:31825269
- Hp: ISO PMID:17220952 | severity, ISO PMID:16879055
- Hsd11b1: susceptibility, ISO PMID:23659736
- Icam1: treatment, IMP PMID:21830843
- Il1rn: ISO PMID:21126355
- Il6: ameliorates, IEP PMID:31203154
- Inhba: ISO from CTD PMID:17332518
- Iscu: ISO PMID:22840297
- Itga4: IEP PMID:10694336
- Itgam (integrin subunit alpha M): ISO PMID:18437152; ISO PMID:32014817; ISO PMID:33539617
- Itpr1: ISO PMID:36477942
- Itpr2 (inositol 1,4,5-trisphosphate receptor, type 2): ISO PMID:36477942
- Itpr3: ISO PMID:36477942
- Kcnn4: ISO PMID:23261940
- Kiss1: ISO PMID:16952198
- Lcn2 (lipocalin 2): ISO PMID:23957217
- Lep: IEP PMID:16021089
- Lepr: IEP PMID:16021089
- Mbd5: ISO from ClinVar PMID:25741868
- Mir126a: ISO PMID:30659233
- Mir144: ISO PMID:25017274
- Mir148a: ameliorates, IEP PMID:31203154
- Mir152: IEP PMID:31114978
- Mir155: ISO PMID:28700503
- Mir15b: ISO PMID:25017274
- Mir193a: ISO PMID:25017274
- Mir204: ISO PMID:25017274
- Mir210: ISO PMID:22840297; ISO PMID:25017274; ISO PMID:28700503 | disease progression, ISO PMID:27746364 | severity, ISO PMID:21388517
- Mir215: HEP PMID:25017274
- Mir216a (microRNA 216a): ameliorates, IEP PMID:31203154
- Mir25: ISO PMID:25017274
- Mir296: ISO PMID:25017274
- Mir32 (microRNA 32): ISO PMID:25017274
- Mir423: ISO PMID:30587375
- Mmp2: ISO PMID:17083831
- Mmp9: ISO PMID:17083831; ISO PMID:23776237
- Nos3: treatment, IEP PMID:29250138
- Nr1h3: ISO PMID:20655109 | exacerbates, ISO PMID:28352810
- Nsd1: ISO from ClinVar PMID:12464997
- Ogg1: ISO PMID:36477942
- Pdcd1: ISO PMID:27277012 | treatment, IEP PMID:27277012
- Pde5a: IMP PMID:18538317
- Peg10 (paternally expressed 10): ISO PMID:22137777; ISO PMID:25526181 | onset, ISO PMID:37464405
- Pgf: IEP PMID:20720407; ISO PMID:21756887
- Plaur: ISO PMID:21722073
- Pml (PML nuclear body scaffold): ISO PMID:20228380
- Pparg: ISO PMID:15562025; ISO from CTD PMID:34995009
- Proc: ISO PMID:9065198
- Ptpn2: disease progression, ISO PMID:27746364
- Rarres2: ISO from CTD PMID:34398343
- Rbp4: ISO PMID:21299359 | disease progression, ISO PMID:21173508
- Robo1 (roundabout guidance receptor 1): ISO PMID:22262697
- Robo4: ISO PMID:22262697
- RT1-Bb: susceptibility, ISO PMID:10960630
- RT1-CE16: susceptibility, ISO PMID:19727231; ISO PMID:33126849
- Ryr1: ISO PMID:36477942
- Ryr2: ISO PMID:36477942
- Ryr3: ISO PMID:36477942
- S100g: ISO PMID:36477942
- Scnn1a: ISO from CTD PMID:16555725
- Serpina1: ISO PMID:1852102
- Serpine1: ISO PMID:16952198; ISO from CTD PMID:18679377
- Serpinf2: ISO PMID:1334334
- Slc12a2: ISO from ClinVar PMID:25741868
- Slc2a1: ISO PMID:22840297
- Sos1: ISO from ClinVar PMID:17143282
- Stox1: ISO PMID:15806103; ISO PMID:23357179
- Tbck: ISO from ClinVar PMID:25741868
- Tfpi: ISO PMID:10078579
- Timp1: ISO PMID:17083831
- Tlr3: IEP PMID:19779466
- Tlr4: ISO PMID:16157088
- Tnf: ISO PMID:15901845 | ameliorates, IEP PMID:31203154
- Tnfrsf1b: ISO PMID:21505354
- Trpv5: ISO PMID:36477942
- Trpv6: ISO PMID:36477942
- Uts2: ISO PMID:15866083
- Vdr: ISO PMID:22871339; ISO PMID:32682061; ISO PMID:36477942
- Vegfa: ISO PMID:16517614; ISO PMID:22840297

Genes annotated directly: ISS from MouseDO (7):
Apela Asb4 Cdkn1c Comt Ido1 Notch2 Ptgs1

Shown not to apply (2):
- Cd46 : no association, ISO PMID:25710174
- Stox1 : no association, ISO PMID:17617193

Further genes annotated to more specific terms (12):
- Hfe (homeostatic iron regulator)
- Adamts13 (ADAM metallopeptidase with thrombospondin type 1 motif, 13)
- Erap1 (endoplasmic reticulum aminopeptidase 1)
- Ren (renin)
- Pecam1 (platelet and endothelial cell adhesion molecule 1)
- Acvr1 (activin A receptor type 1)
- Asxl3 (ASXL transcriptional regulator 3)
- Apex1 (apurinic/apyrimidinic endodeoxyribonuclease 1)
- Lnpep (leucyl and cystinyl aminopeptidase)
- Eef1a2 (eukaryotic translation elongation factor 1 alpha 2)
- Ahsp (alpha hemoglobin stabilizing protein)
- Col4a2 (collagen type IV alpha 2 chain)

Identifier: DOID:10591
Synonyms: edema proteinuria hypertension gestosis; EPH complex; EPH Gestosis; gestational hypertension; hypertension induced by pregnancy; PEE
Parent terms: is a Pregnancy-Induced Hypertension
Child terms with annotated genes: mild pre-eclampsia (1); severe pre-eclampsia (16); eclampsia (1); Preeclamptic Toxemia (5); Preeclampsia/Eclampsia 4 (1); Preeclampsia/Eclampsia 5 (1)
